# NACC2 (NACC family member 2)

Organism: Homo sapiens
Source: ChEA3 tissue library, brain
Content: genes co-expressed with the factor in samples of this tissue

Co-expressed genes (300):
MTSS2, ITPKB, NFIX, TOM1L2, MAPK8IP3, MINK1, MLC1, ABCA2, SIRPA, RHOB, ARHGAP23, ZBTB47, FKBP8, TPPP, FAM107A, ATP1A2, COBL, NDRG2, THRA, ITM2C, ATP1B2, MAP4, KLF9, DNAJB2, CBX7,
DKK3, SLC6A1, ZBTB4, PEA15, ASPNAT, SPOCK2, CLU, CLIP2, FGF1, HCN2, GRK2, LMTK1, TNK2, GPRC5B, ADORA1, B3GAT1, GAS7, ITPK1, KIFC2, TLE5, PCDHGC3, CNTNAP1, PSD2, PSAP, KCNJ10,
KNDC1, LYNX1, FAM131B, CLSTN1, IQSEC3, CPLX2, PHYHIP, SUN2, NCS1, ATP1A1, PTK2B, GRIN2C, NCDN, GABBR1, NDRG1, FAIM2, ZCCHC24, RP5-1187M17.10, ABTB1, PACSIN1, MAPK8IP1, WBP2, SNPH, ALDOC, KLC2,
KCNJ9, CTSF, LGI3, PRNP, GDI1, SLC12A5, SPOCK1, PPP1R16B, IQSEC2, HR, CPE, ITM2B, JADE2, NDRG4, PLEKHM2, TEF, AHCYL1, PIP5K1C, FOXO4, KIF1A, GNAO1, DTNA, MGLL, DLG4, SLC22A17,
BRSK1, ADD1, IGSF8, JPH3, APBB1, PPP1R9B, AJM1, PPP2R5B, ST6GALNAC6, PLEKHB1, DAAM2, TMEM151B, KIAA0513, SYNGR1, SEPTIN8, SORT1, NPTX1, TUBB4A, ARHGEF4, STX1B, PDZD4, MAP3K10, KCNAB2, MTURN, TMCC2,
CSRP1, CDK18, DMTN, EEF1A2, PLXNB3, SHISA4, FBXO41, AC255361.1, CAMTA2, ARHGEF25, IQSEC1, MCF2L, TNS2, GRINA, SCAMP5, OGDHL, GIT1, DAB2IP, MLLT6, CEP170B, SYNM, JPH4, GAS2L1, C2orf72, SCN1B,
NIPAL3, DNM1, GPM6B, DGKZ, MEF2D, SEPTIN5, PPP2R2C, SH3GL2, ZER1, AIFM3, SCRN1, DNAJC5, SLC8A2, TNXB, PRKAR1B, FBXL16, ARF3, ATP6V1G2, KIF5A, ADGRB2, PKD1, GPR162, NRXN2, CRYAB, PTGDS,
PTPA, PNPLA6, TPCN1, CD99L2, BHLHE41, ATP2A2, SLC6A17, TNFSF12, SEPTIN4, FAM168A, CAMK2B, CAMKK2, GRAMD1B, CADM4, MT-ND2, ANXA6, SPTBN2, SNAP91, SYN1, PHLDB1, NR1D1, GABRD, ADAM11, GNG7, BIN1,
SRCIN1, ACO2, CLSTN3, GOLGA7B, GATM, SH3GLB2, KCNC3, PREX1, MT-ND3, SBF1, RGS11, AGT, ATN1, ABCA3, APLP1, ATP1A3, MAPK8IP2, ZC3H7B, SPRYD3, EPB41L3, MT-ND4L, MEGF8, PPFIA4, AGAP2, BCL2L2,
MAOB, TP53INP2, AGAP3, STXBP1, ANKH, RAPGEF3, ABHD8, PSD, RAP1GAP, CDH22, RUSC2, SLC25A23, RAB11FIP5, ENO2, NISCH, UNC5A, PI4KA, SELENOP, ABLIM1, TBC1D9B, NDFIP1, SCN4B, SCD5, RAP1GAP2, TMEM59L,
B4GAT1, BCL6, NEURL1, PRUNE2, SEMA3G, NSMF, DPP7, RUNDC3A, MYRF, ATP6V0E2, HID1, MAN2A2, TOLLIP, TTBK1, FXYD1, RASGRF1, PPP3R1, CLIP3, HTRA1, SLC17A7, GABARAPL1, GALNT17, EPB41L1, MAPRE3, CPLX1,
SLC6A7, PITPNM3, DCTN1, KCNK1, HIP1R, RPH3A, ABR, ARNT2, HTR5A, MADD, BSN, CRTC1, ACAP3, ANAPC2, TAOK2, PPP1R1B, ARHGEF2, UBL3, NXPH3, ARHGEF17, PRRT1, EPDR1, PADI2, YPEL3, ZFYVE28
